Organism: Homo sapiens
Source: ChEA3 tissue library, retina
Content: genes co-expressed with the factor in samples of this tissue

Co-expressed genes (300):
TPM3P9, CYB5R5, ZNF26, RAD51D, MCOLN2, PRDM7, ZNF19, OR2A9P, KLF8, CCDC30, LINC00680, AC008072.1, HYKK, PTGES3L, ZNF200, AKR1B15, KCNV1, INO80C, TLR10, CCDC125, SLC35E3, SRD5A1, SFTPB, HELB, ADGRF1,
IQCF3, ANKRD20A19P, TNFRSF9, TRPM8, NEDD4, HSPBAP1, HLA-L, EFCAB5, DIPK2B, SPN, ZKSCAN3, CFAP107, ZNF774, EPPIN, ACSF3, CTD-2311M21.2, KATNAL2, EFCAB12, RP11-52B19.10, MTO1, ALOX12P2, HTN3, SLC27A5, SKINT1L, ZNF674,
PATE4, FBXO24, NXNL2, ZNF347, OR4A14P, TTC34, AL138479.3, SLC35D4, PATE2, HHLA1, RP11-749H20.3, CNR2, SPATA6L, GYG2P1, TESPA1, ACSM2A, SFT2D2, HTN1, SH2D3A, TBC1D8B, GABRP, LRRC74B, CPN2, KIR3DX1, WHAMMP3,
ARHGAP15, ZNF383, AC073065.3, FGF13, ZNF562, IYD, GK5, SLFN12L, OR7E94P, CA5A, ANXA13, RP11-455G16.1, KLRD1, MUC17, AC004980.9, CECR7, RP11-307A17.2, ASTN2, NPAP1, CDH26, RBM28, RP11-9J18.1, TCF23, CRYBB2P1, F2RL3,
SLC25A45, WFDC12, C4orf36, CYP4F8, TCEANC2, ANKRD13C-DT, CFLAR, TCAF2, MTND6P14, AL356289.1, TAC4, OLA1P3, TPRXL, FOXL2NB, USHBP1, ANGPT4, MYORG, RP11-526A4.1, CYB5R4, IDO2, ZSCAN30, APOL4, TMEM45A, LILRB4, POTEC,
DYNAP, CHP2, WTIP, GADL1, FBXO15, CTC-281F24.3, CASP10, PEX26, C8orf34, APELA, TPTE2P2, C12orf76, MOSPD2, FCAR, ZNF556, BORCS8, FCRL5, ZNF850, MTND5P13, APOL6, GPR82, ANKRD26P1, FUT1, RP11-167N24.3, SIGLEC8,
ATXN3, MTND5P32, DNAH3, CCDC169, KIAA2012, CYP4A11, ABO, C4BPB, ARHGAP28, ANKLE1, SSX2, FMO5, LHFPL5, RDH16, MTND5P35, SLC18A1, NECTIN4-AS1, NANOG, SULT1B1, MAB21L3, TMEM182, FIRRM, AC079753.4, RP11-286N22.8, XAF1,
TPTEP1, MTRFR, HRG, GRAMD4P3, FCRL3, TFPI, ABCA9, PPIAL4G, LINC02898, CLEC4E, FCGR2B, SACK1F, TNIP3, ATP9B, DNAJC10, GSTO2, SEL1L2, MTND5P9, ADGRF2P, GSDMB, AC007875.2, ACSM2B, CMC2, CYP2B6, HOXB13,
C5AR2, CCDC122, ERVW-1, NBPF9, SLC52A1, SHISAL2A, PCDHA4, PNLIPRP1, FRK, GOLGA2P11, KCNMB1, TMEM212, CYP46A1, HTRA4, PGBD2, ASB4, LPAL2, WHAMMP2, TMC2, CRACR2A, MYOM3, NPB, SPTLC3, AR, HNRNPA1P54,
PRND, LMNTD1, CYP2C9, HINFP, RP11-402K9.1, CIBAR2, ZNF585B, DELEC1, C2orf92, UTS2B, CHST12, RP11-1217F2.17, MORC4, IL1RAP, VWA3B, LIMS3, SHC4, IGSF6, MIPOL1, FAM181B, SCIMP, RP11-386I23.1, SIRPB1, KLHL6, AC008132.13,
MORN3, SLC19A4P, RP11-128B16.5, PPP5D1P, MAS1, ADAMTS4, CYP4F11, ZNF571, ZDHHC15, AP002962.1, RP5-1063M23.3, LDHAL6CP, RP11-536C10.3, MPV17L, REDIC1, GLIPR1L2, RP11-15J10.8, MYLK3, RPL3L, ZNF670-ZNF695, NOS1, ADGRF5P1, MTND5P27, RP5-1000K24.2, MS4A2,
CEACAM22P, ORC4, EPS15P1, PLA2G7, OPRM1, NFX1, SCIN, CCL28, IGFL2, MTCO3P13, ZNF480, BLOC1S6, PLEKHM1P1, HLA-DQA1, TMCO5B, TAF8, TSLIG3C, MOBP, KYNU, GOLGA2P5, RHOH, RP11-159F24.2, TMEM236, ZNF788P, CD1A

Transcription factor: ZNF114 (zinc finger protein 114)
